hindbrain alar plate
Mus musculus, Alliance of Genome Resources curated wild-type expression

Identifier: EMAPA:32915
Parent terms: is a alar plate; part of hindbrain lateral wall
Child terms with annotated genes: metencephalon alar plate (5379); myelencephalon alar plate (4); medulla oblongata alar plate (397)
Aspect: anatomical structure
Further genes annotated only to more specific terms: 5427

Genes expressed here (13):
- Lhx1 (LIM homeobox protein 1): (TS20, RNA in situ) PMID:8817562
- Atoh1 (atonal bHLH transcription factor 1): (TS20, RNA in situ) PMID:7721778
- Mafb (MAF bZIP transcription factor B): (TS20, RNA in situ) PMID:9256349
- Phox2b (paired-like homeobox 2b): (TS20, RNA in situ) PMID:16628617
- Meis2 (Meis homeobox 2): (TS19, RNA in situ) PMID:9337138
- Fgfr3 (fibroblast growth factor receptor 3): (TS20, RNA in situ) PMID:19544582
- Zbtb16 (zinc finger and BTB domain containing 16): (TS24, RNA in situ) PMID:7623123; (TS20, RNA in situ) PMID:7623123
- Fgfr1 (fibroblast growth factor receptor 1): (TS20, RNA in situ) PMID:19544582
- Neurod1 (neurogenic differentiation 1): (TS21, RNA in situ) PMID:20058311
- Rgmb (repulsive guidance molecule family member B): (TS22, RNA in situ) PMID:14985445
- Fgfrl1 (fibroblast growth factor receptor-like 1): (TS20, RNA in situ) PMID:19544582
- Ebf2 (early B cell factor 2): (TS20, RNA in situ) PMID:9211912
- Lbx1 (ladybird homeobox 1): (TS20, RNA in situ) PMID:8645601
